# glutathione synthase activity

Organism: Dictyostelium discoideum
Source: Gene Ontology annotations
Aspect: molecular function
Evidence codes: IBA biological aspect of ancestor; IEA electronic annotation; ISS sequence or structural similarity

Catalysis of the reaction: L-gamma-glutamyl-L-cysteine + ATP + glycine = ADP + glutathione + 2 H+ + phosphate.

Genes annotated directly (1):
- gshB (glutathione synthase): enables, IEA; ISS; IBA

Identifier: GO:0004363
Parent terms: is a acid-amino acid ligase activity; is a non-ribosomal peptide synthetase activity
